Transcription factor: ttx-3 (LIM/homeobox protein ttx-3)
Species: Caenorhabditis elegans
Database: TFLink, small-scale evidence

Targets (9):
- ceh-10 (Homeobox protein ceh-10): inferred by curator [ORegAnno]; PMID 26578589, 15177025
- ceh-23 (Homeobox protein ceh-23): inferred by curator [ORegAnno]; PMID 26578589, 15177025
- cha-1 (Choline O-acetyltransferase): inferred by curator [ORegAnno]; PMID 26578589, 15177025
- hen-1 (HEsitatioN behavior): inferred by curator [ORegAnno]; PMID 26578589, 15177025
- inx-18 (Innexin): inferred by curator [ORegAnno]; PMID 26578589, 15177025
- kal-1 (WAP-type 'four-disulfide core): inferred by curator [ORegAnno]; PMID 26578589, 15177025; inferred by curator [ORegAnno]; PMID 26578589, 15177025
- ser-2 (G-protein coupled receptors family 1 profile domain-containing protein;Tyramine receptor Ser-2): inferred by curator [ORegAnno]; PMID 26578589, 15177025
- sra-11 (Serpentine receptor class alpha-11): inferred by curator [ORegAnno]; PMID 26578589, 15177025
- ttx-3 (LIM/homeobox protein ttx-3): inferred by curator [ORegAnno]; PMID 26578589, 15177025
